Compounds and their targets, Probes & Drugs
Organism: Homo sapiens
Each line gives the genes, then the name.

GAA (biochemical pActivity 5.45); CYP3A4 (biochemical pActivity 5.4); KDM4E (biochemical pActivity 4.6) -> PD243273
GAA (biochemical pActivity 5.45); IMPA1 (biochemical pActivity 6.9) -> WAY-331030
GAA (biochemical pActivity 5.45); LMNA (biochemical pActivity 4.8); ALDH1A1 (biochemical pActivity 5.6) -> PD229094
GAA (biochemical pActivity 5.45); RORC (biochemical pActivity 6.8) -> PD232290
GAA (biochemical pActivity 5.5) -> PD229003
GAA (biochemical pActivity 5.5); ALDH1A1 (biochemical pActivity 4.45) -> WAY-352100
GAA (biochemical pActivity 5.5); KCNQ2 (cellular pActivity 5.63) -> PD241497
GAA (biochemical pActivity 5.5); KDM4E (biochemical pActivity 4.4); LMNA (biochemical pActivity 4.45) -> CL-400846
GAA (biochemical pActivity 5.5); KDM4E (biochemical pActivity 5.5); MAPT (biochemical pActivity 5.5) -> PD229437
GAA (biochemical pActivity 5.51); LOX (biochemical pActivity 5.3); GBA2 (cellular pActivity 6.58) -> miglustat
GAA (biochemical pActivity 5.6); RORC (biochemical pActivity 6.75) -> PD228874
GAA (biochemical pActivity 5.65); LMNA (biochemical pActivity 4.45); ALDH1A1 (biochemical pActivity 4.45) -> WAY-239360
GAA (biochemical pActivity 5.7); CYP2C19 (biochemical pActivity 5.4); CYP2C9 (biochemical pActivity 5.7) -> PD227053
GAA (biochemical pActivity 5.85); ALPG (biochemical pActivity 4.85); ALPL (biochemical pActivity 4.25) -> WAY-117338
GAA (biochemical pActivity 5.88) -> PD233111
GAA (biochemical pActivity 5.95); HTT (biochemical pActivity 4.95); ALDH1A1 (biochemical pActivity 4.35) -> Pteropodine
GAA (biochemical pActivity 6.04); AMPC (biochemical pActivity 6.25) -> ML201
GAA (biochemical pActivity 6.05) -> PD232990
GAA (biochemical pActivity 6.15) -> PD233371
GAA (biochemical pActivity 6.25) -> PD233470
GAA (biochemical pActivity 6.3) -> PD232320
GAA (biochemical pActivity 6.3); RORC (biochemical pActivity 6.55) -> PD227652
GAA (biochemical pActivity 6.45) -> PD232247
GAA (biochemical pActivity 6.55) -> PD227477
GAA (biochemical pActivity 6.55) -> PD228632
GAA (biochemical pActivity 6.55); POLB (biochemical pActivity 4.05); TAAR1 (cellular pActivity 5.85) -> WAY-307185
GAA (biochemical pActivity 6.68) -> N-ethyl-1-deoxynojirimycin
GAA (biochemical pActivity 6.75) -> PD229608
GAA (biochemical pActivity 6.75) -> PD230124
GAA (biochemical pActivity 6.75) -> PD230847
GAA (biochemical pActivity 6.75) -> PD231236
GAA (biochemical pActivity 6.75) -> PD231414
GAA (biochemical pActivity 6.75) -> PD233977
GAA (biochemical pActivity 6.75); AMPC (biochemical pActivity 6.15) -> dimethyl-4H-1,2,4-triazol-4-amine
GAA (biochemical pActivity 6.75); ATM (biochemical pActivity 5.5) -> PD232788
GAA (biochemical pActivity 6.75); PKM (biochemical pActivity 4.5) -> WAY-325459
GAA (biochemical pActivity 6.8) -> ROS-IN-1
GAA (biochemical pActivity 6.8) -> PD228521
GAA (substrate) -> alpha-Arbutin
GABBR1 (agonist, modulator; biochemical pActivity 8.1; drug target); GABBR2 (modulator) -> Lesogaberan
